abdominal 6 lateral pentascolopidial chordotonal organ lch5
Drosophila melanogaster, FlyBase phenotype annotations (phenotypic class, or the anatomical structure affected)

Any abdominal lateral pentascolopidial chordotonal organ lch5 (FBbt:00002831) that is part of some abdominal segment 6 (FBbt:00000027).

Identifier: FBbt:00002837
Parent terms: is a abdominal lateral pentascolopidial chordotonal organ lch5; part of larval abdominal segment 6

Genes whose perturbation gives this phenotype (18):
- lola (longitudinals lacking): lola<2B13> PMID:8050351; lola<5D2> PMID:8050351
- btd (buttonhead): btd<XG> PMID:8892232; btd<XA> PMID:8892232; btd<XO> PMID:8892232
- hth (homothorax): hth<dtl-J186> PMID:8060613; hth<dtl-H321> PMID:8060613
- rho (rhomboid): rho<6> PMID:8608867; rho<6> PMID:9056779; rho<hs.PSt> PMID:9056779
- insc (inscuteable): insc<3> PMID:7615665
- Egfr (Epidermal growth factor receptor): Egfr<f6> PMID:9056779
- drk (downstream of receptor kinase): drk<unspecified> PMID:9056779
- vvl (ventral veins lacking): vvl<H76> PMID:8060613; vvl<M638> PMID:8060613; vvl<H599> PMID:8060613
- pnt (pointed): pnt<07825Δ78> PMID:9056779
- Nrg (Neuroglian): Nrg<l10> (heat sensitive) PMID:9058324
- rib (ribbon): rib<1> PMID:9286684
- gcm (glial cells missing): gcm<ΔP1> PMID:7553843
- aos (argos): aos<hs.PSa> PMID:8608867; aos<257> PMID:8608867
- Ras85D (Ras oncogene at 85D): Ras85D<e2F> PMID:9056779
- Sos (Son of sevenless): Sos<unspecified> PMID:9056779
- ato (atonal): ato<1> PMID:8917575
- spi (spitz): spi<unspecified> PMID:9056779
- abd-A (abdominal A): abd-A<M1> PMID:1353440
